Kinase: RPS6KC1 (ribosomal protein S6 kinase C1)
Species: Homo sapiens
Database: KEA3, ARCHS4.coexp library
Content: genes co-expressed with the kinase across public RNA-seq samples

Co-expressed genes (300):
TRIP12, ZNF354B, SHC3, KIDINS220, PJA2, PKP4, GRM5, RAPGEF5, ITGB1, EDEM3, PIK3C2A, ADAM22, DOCK1, MYO5A, COPA, ACOD1, LRPPRC, RAB3GAP2, RPSAP34, GNS, UBR4, ATP2C1, DMXL2, AMOTL1, SPAG9,
IPO7, PLLP, AFF4, TLN2, CAND1, FCHSD2, ERBIN, GDAP1, STRN, ATP6V1A, ADGRL3, KDM5B, MACF1, RBFOX2, ADGRB3, ITGAV, KIF5B, MTSS1, MAN1A2, TMEM63B, FRMD6, SCRN1, LTN1, HS2ST1, TAOK1,
OPA1, KIF13A, GPD2, AKAP6, LANCL1, NRSN1, AGFG1, SACS, CKAP5, ECPAS, MON2, FAM199X, ANLN, SV2B, NARS1, BLTP1, DOCK3, NBR1, QTMAN, ZMYM4, MPDZ, SLK, IARS2, MIB1, PRKDC,
EIF4G2, EXOC6B, KIAA1549L, PLCB1, CEP170, ARFGEF2, PRKAR1A, SPIRE1, XPO1, MGA, MICU3, KCNQ5, CIT, ATRNL1, SPTAN1, DCAF6, RAPGEF2, MYO9A, CCDC88A, USP34, YWHAG, RGL1, RPRD1A, SEPTIN10, ATG2B,
FAM20B, MPZL1, ACSL4, ATP13A3, CDC50A, PRR14L, CDK14, ARHGEF12, PPEF2, CALU, NLK, IL6ST, ZDBF2, SEPTIN14P12, RANBP2, XPOT, ADAM10, SCN2A, FBXW11, MAPK1, RNF169, FAT3, TRIO, PDE4DIP, FNDC3B,
MED13L, SERINC1, PICALM, PSD3, APC, G3BP2, MYCBP2, GARS1, RFPL1, CEP192, SDAD1P3, TFEC, WDR47, CLASP2, NUFIP2, WDFY3, DNAJC13, BIRC6, RASSF8, SNX13, DLGAP1, KALRN, SCARB2, RBM12B, HERC1,
CORO1C, PANK3, SEL1L, ALMS1, EPS15, RB1CC1, PLCG2, RAP2A, DPPA5P1, GRIA2, TOMM20, TRIM23, BPNT2, ARHGAP21, ARHGAP35, NBN, UBQLN1, PTAR1, GABRA4, NCKAP1, GPR158, ZNF697, ANK2, USP24, AK5,
COPB1, DNAJC6, NAP1L5, JAK2, NSF, LIFR, KATNAL1, CAMSAP2, PEG3, NAPB, EIF4G3, UBR3, KTN1, AP2B1, USO1, KCTD3, ATP6V1C1, FAM168A, LRP1B, PSME4, PTPRM, PAFAH1B1, BLTP2, SEC23A, ATP11B,
UHMK1, LAMC1, AZIN1, ACSL3, PDCD6IP, BACH1, HECTD1, FER, EHBP1, OSBPL8, DYNC1LI2, EIF4B, AGPS, CHML, VPS13D, DENND5A, SLAMF7, MDN1, EPRS1, TRIM44, KIF1B, MAP4, WDFY1, AKT3, SPECC1L,
CLIC4, RIMS1, KCNA2, TRIM2, RAB23, GUCY1A2, SELENOI, RALGAPA1, FERMT2, ZNF407, CANX, DCLK1, UBE2E1, ASCC3, MMP16, ATP8A1, UGGT1, EXOC5, QKI, MED13, PREPL, ROCK2, PTPN11, DMXL1, GNB4,
AHCTF1, HNRNPU, AKAP11, KCNMA1, NOTCH2, HEATR1, RBFOX1, CHL1, KLHL11, DLG2, DST, PDGFRA, CEP350, FEM1B, REPS2, SCN8A, STXBP5, GRIN2B, CLTC, CLCN3, TOMM70, RTN4, SYT11, HDLBP, ARHGAP5,
ZFYVE9, CLCN4, CADM2, CAPRIN1, CCNB1IP1P1, LMBRD2, GABRB3, DYNC1H1, SPRED1, MAP1A, EPB41L3, FMNL2, ARHGEF11, RAB6A, TEAD1, GNG12, TNPO1, MAP2, SPTBN1, PPP3R1, TMOD2, PPFIA2, ADAM9, SPIN1, RLIM
